UMP salvage
Dictyostelium discoideum, Gene Ontology annotations

Any process which produces UMP, uridine monophosphate, from derivatives of it (e.g. cytidine, uridine, cytosine) without de novo synthesis.

Identifier: GO:0044206
Synonyms: UMP biosynthesis via nucleoside salvage pathway; UMP biosynthetic process via nucleoside salvage pathway
Parent terms: is a UMP biosynthetic process; is a pyrimidine ribonucleotide salvage
Aspect: biological process
Evidence codes: IEA electronic annotation

Genes annotated directly: involved in, IEA (5):
udkA, udkB, udkC, udkD, uprt
